Organism: Homo sapiens
Source: TFLink, small-scale evidence

Targets (1):
- TAF1B (TATA-box binding protein associated factor, RNA polymerase I subunit B): chromatin immunoprecipitation assay, inferred by curator [GTRD, ReMap, TRRUST]; PMID 29087512, 29126285, 27924024, 10082553

Transcription factor: UBTF (upstream binding transcription factor)
